Organism: Arabidopsis thaliana
Source: Gene Ontology annotations
Aspect: biological process
Evidence codes: IGI genetic interaction

Genes annotated directly (3):
- EIN2 (NRAMP metal ion transporter family protein): acts upstream of or within, IGI with GN, AUX1 PMID:17084699
- AUX1 (Transmembrane amino acid transporter family protein): acts upstream of or within, IGI with GN, EIN2 PMID:17084699
- GN (sec7 domain-containing protein): acts upstream of or within, IGI with AUX1, EIN2 PMID:17084699

GO term: establishment of planar polarity
Coordinated organization of groups of cells in the plane of an epithelium, such that they all orient to similar coordinates.
Identifier: GO:0001736
Parent terms: is a establishment of tissue polarity; part of morphogenesis of a polarized epithelium
